Organism: Homo sapiens
Source: miEAA, NPInter mature

microRNAs (8):
- hsa-miR-455-3p
- hsa-miR-33b-3p
- hsa-miR-5195-3p
- hsa-miR-384
- hsa-miR-145-3p
- hsa-miR-199b-5p
- hsa-miR-199a-5p
- hsa-miR-33a-3p

microRNA set: NONHSAG049864
